Organism: Bos taurus
Source: Gene Ontology annotations
Aspect: biological process
Evidence codes: IBA biological aspect of ancestor; IEA electronic annotation

Genes annotated directly (1):
- NT5E (5'-nucleotidase ecto): involved in, IBA

Genes annotated directly: involved in, IEA (4):
- ADA (adenosine deaminase)
- AMPD3 (adenosine monophosphate deaminase 3)
- NT5C1A (5'-nucleotidase, cytosolic IA)
- URAD (ureidoimidazoline (2-oxo-4-hydroxy-4-carboxy-5-) decarboxylase)

GO term: AMP catabolic process
The chemical reactions and pathways resulting in the breakdown of AMP, adenosine monophosphate.
Identifier: GO:0006196
Synonyms: AMP breakdown; AMP catabolism; AMP degradation
Parent terms: is a purine ribonucleotide catabolic process; is a purine ribonucleoside monophosphate catabolic process; is a AMP metabolic process
